Lsm11
Mus musculus, miEAA, miRTarBase mature

microRNAs (12):
mmu-miR-1198-3p, mmu-miR-129-5p, mmu-miR-1895, mmu-miR-1896, mmu-miR-3064-5p, mmu-miR-3071-5p, mmu-miR-3085-3p, mmu-miR-3087-3p, mmu-miR-3470a, mmu-miR-505-5p, mmu-miR-5125, mmu-miR-692
